Organism: Sus scrofa
Source: TISSUES (Jensen lab), knowledge channel; confidence from 1 to 5
Aspect: BrendaTissueOBO

Genes annotated directly: confidence 4, UniProtKB-RC (5):
SLC45A2 SAG ARR3 GRK7 RAB27A

Further genes annotated to more specific terms (1):
CDH3

Term: retina
The sensory membrane that lines the eye, is composed of several layers including one containing the rods and cones, and functions as the immediate instrument of vision by receiving the image formed by the lens and converting it into chemical and nervous signals which reach the brain by way of the optic nerve.
Identifier: BTO:0001175
Parent terms: part of eye
Child terms with annotated genes: retinal pigment epithelium (1)
